Organism: Caenorhabditis elegans
Source: Alliance of Genome Resources disease annotations
Evidence codes: IEA electronic annotation

Associated genes (2):
- cfz-2 (Frizzled-2): implicated via orthology, IEA based on Fzd4 (Mmu)
- lin-17 (Frizzled-4): implicated via orthology, IEA based on Fzd4 (Mmu)

Disease: Norrie disease
A syndrome characterized by degenerative and proliferative changes of the neuroretina resulting in congenital blindness along with progressive mental disorders in about 50% of patients and sensorineural deafness in about 33% of patients, and that has material basis in mutation in the NDP gene on chromosome Xp11.
Identifier: DOID:0060844
Synonyms: Anderson-Warburg syndrome; atrophia bulborum hereditaria; Congenital Progressive Oculo-Acoustico-Cerebral Degeneration; Episkopi blindness; Fetal Iritis Syndrome; ND
Parent terms: is a West syndrome; is a X-linked recessive disease; is a blindness; is a nervous system disease
